Organism: Mus musculus
Source: miEAA, miRTarBase mature

microRNAs (4):
mmu-miR-340-5p, mmu-miR-669n, mmu-miR-19b-3p, mmu-miR-19a-3p

microRNA set: Acadm
